ZNF442 (zinc finger protein 442)
Homo sapiens, ChEA3 tissue library, adipose

Content: genes co-expressed with the factor in samples of this tissue

Co-expressed genes (300):
RP11-453N18.1, ADAM32, RP11-9J18.1, SLC22A25, IGFL4, TIGD1, RP11-646I6.3, NOTCH2NLA, BIRC6, CTD-2554C21.2, SMG1P1, WDFY3, CCDC169, TPH2, SMG1P5, CFL1P1, AP000769.1, KCNV1, CHP2, KIAA0825, SMG1P3, ERVW-1, RP11-749H20.3, ZNF808, FCRL5,
HERC1, DIP2C-AS1, HLA-DPB2, DDHD1, FBXO15, TULP4, LHFPL5, ATAD2B, ADAM20, RP5-1021I20.4, MAGI2, CYP46A1, VPS13D, DLEU1, SCART1, HMBOX1, TECRL, HSD17B2, CCDC148, SMG1, SRMP2, CPLANE1, CSMD3, RP11-484L7.2, TAS2R30,
RELL1, ZNF407, RP11-454F8.2, RP11-536C10.3, TMEM14EP, ACSM2A, ZNF782, VPS13C, TRAPPC3L, TTN, RP1-76C18.1, ALMS1, MKRN5P, EPPIN, SPATA31G1, APLF, ZNF460, RP11-15J10.8, DNM1P51, ZNF611, TEX35, CEP350, SERPINA10, SUMO2P8, LPP,
CHD9, GPATCH2L, SZT2, KMT2C, CYP4A11, INSYN2A, ADGB, SHPRH, INO80D, MCPH1, CCSER1, PGBD2, RP11-124L9.2, NBEAL1, ZNF264, BAZ2B, ZBED6, EFCAB5, SPATA6L, PUS7L, SNX18P3, RGPD5, RP11-203I2.2, SRD5A1, ULK4,
SHOC1, RP11-386I23.1, SMG1P4, ZNF805, ZNF586, KDM5A, AC092881.1, ZNF471, TSPAN19, CFAP69, NF1, HTR3B, BMP2KL, RP11-157K17.5, RALGAPA1P1, SBF2, CSTPP1, PRDM5, ZNF141, ERCC6L2, ZNF814, MYCBP2, HELZ, GADL1, UBR4,
ZNF236, BEAN1, BLTP1, RP11-393I2.2, RDH16, ZNF480, CCDC171, B4GALNT2, RP11-1264N5.1, C12orf60, SYNE2, ZNF429, CHRM5, SMAD2, ANKRD20A19P, TAS2R64P, RNF213, USP34, UHRF2P1, BRWD1, FYB2, RP11-177N22.2, RAD9B, ZNF91, PSMD10P1,
XRCC2, RP11-216N14.7, ZNF484, TAS2R18P, ZNF101P2, BTBD18, AP002962.1, ABCA6, TET1, HECTD4, CATSPERB, AC003989.4, FABP2, POTEC, KIF1B, RLIMP1, CCDC144BP, RP11-106E7.1, TAS2R13, SCG3, HERC2, RPL12P24, RBM12B, DNM1P47, FAM135B,
RGSL1, ZBTB37, NCOR1, AKAP13, CCDC30, ASB4, ZNF75BP, RP11-680L20.1, TCAF2, RP4-814D15.1, CCDC7, AC003989.3, ZNF587B, PRDX3P4, MCM9, REDIC1, DDX18P1, RBM15, RP11-551L14.4, H2AZP4, AC002543.2, AK3P5, PCDHGB8P, SULT1C5P, LOC100421166,
INSL6, EFCAB6, AKR1B15, ASH1L, RP11-176H8.1, RP11-288K12.1, FMO5, CTD-2540L5.9, NPM1P29, IQCF3, MPV17L, PTPRS, PFN1P2, POFUT3, MACF1, KRT18P57, GGNBP1, AGO2, THADA, GLB1L3, ZNF233, ZNF708, RP11-351O1.4, CTCFL, TMPPE,
VPS13B, AKAP9, PCDHGB9P, HTR1DP1, RP11-767L7.1, SNRPGP4, INVS, CCDC144A, SNRPGP18, ZNF675, MED13, AC096949.1, RP5-1163L11.2, AGO3, ACSBG1, CDK12, AC006994.1, DYNAP, MTRFR, MYLK3, RPSAP16, BDP1, RPS17P13, RP11-767L7.2, SYNE3,
RIF1, GALR1, KRT8P44, ANO2, BX004987.1, UBE2CP1, HNRNPA1P68, ZEB2, RP11-667K14.8, ZNF81, RP11-397P13.6, OSBPL10, LECT2, POU5F2, PHB1P12, TLN2, CARINH, CCDC141, ZC3H6, TAS2R19, ANKRD36, DDX3P1, CAPS2, RAD51B, RP11-308D16.2,
ZNF292, RPS26P21, SRP72P2, GVQW1, KIAA2012, HSPD1P11, POTEI, ERVFRD-1, RP5-1063M23.3, ATP8A2P2, RPL23AP30, YBX1P3, DMXL1, SPG11, AC096921.2, RP11-456J20.1, TOR1AIP2, MEGF11, DST, AC005477.1, DPY19L2P2, MDN1, INO80C, SF3A3P1, DIS3L2
